# BAHD1

Organism: Homo sapiens
Source: miEAA, NPInter mature

microRNAs (74):
- hsa-miR-516a-3p
- hsa-miR-3074-3p
- hsa-miR-141-3p
- hsa-miR-3134
- hsa-miR-524-3p
- hsa-miR-302c-3p
- hsa-miR-302d-3p
- hsa-miR-30e-3p
- hsa-miR-490-3p
- hsa-miR-2115-3p
- hsa-miR-4287
- hsa-miR-520e-3p
- hsa-miR-152-3p
- hsa-miR-106b-3p
- hsa-miR-4314
- hsa-miR-33b-3p
- hsa-miR-3163
- hsa-miR-106a-3p
- hsa-miR-1321
- hsa-miR-301b-3p
- hsa-miR-519d-3p
- hsa-miR-186-3p
- hsa-miR-373-3p
- hsa-miR-526b-3p
- hsa-miR-516b-3p
- hsa-miR-576-3p
- hsa-miR-1305
- hsa-miR-17-3p
- hsa-miR-301a-3p
- hsa-miR-889-3p
- hsa-miR-520d-3p
- hsa-miR-216b-5p
- hsa-miR-302a-3p
- hsa-miR-1283
- hsa-miR-548t-5p
- hsa-miR-590-3p
- hsa-miR-302e
- hsa-miR-148b-3p
- hsa-miR-149-3p
- hsa-miR-586
- hsa-miR-519b-3p
- hsa-miR-130a-3p
- hsa-miR-548k
- hsa-miR-324-3p
- hsa-miR-520c-3p
- hsa-miR-520a-3p
- hsa-miR-148a-3p
- hsa-miR-302b-3p
- hsa-miR-33a-3p
- hsa-miR-130b-3p
- hsa-miR-30c-1-3p
- hsa-miR-517b-3p
- hsa-miR-3185
- hsa-miR-3133
- hsa-miR-138-1-3p
- hsa-miR-20a-3p
- hsa-miR-623
- hsa-miR-30b-3p
- hsa-miR-454-3p
- hsa-miR-20b-3p
- hsa-miR-216a-3p
- hsa-miR-4295
- hsa-miR-520b-3p
- hsa-miR-519c-3p
- hsa-miR-30a-3p
- hsa-miR-1246
- hsa-miR-519a-3p
- hsa-miR-3145-3p
- hsa-miR-944
- hsa-miR-93-3p
- hsa-miR-30d-3p
- hsa-miR-372-3p
- hsa-miR-200a-3p
- hsa-miR-144-3p
